Gene list: Human adenovirus 7d2 100 kDa hexon assembly-associated protein (gene: L4)
Species: Homo sapiens
Database: Enrichr library Virus-Host PPI P-HIPSTer 2020
Set type: human proteins that interact, or are predicted to interact, with a virus or viral protein
Resource: http://phipster.org/

Genes (96):
RBPMS2, SRC, PPIL4, SRSF5, RBMS3, SF3B4, SFPQ, IFI35, RNPS1, PUF60, RBM8A, HSPA4, NMI, NUCLEOLIN, TRNAU1AP, TRIB3, DND1, ESR1, CELF6, SRSF12, YWHAG, TP53, U2AF2, RBM14, RBM39,
STAT1, SYNCRIP, HNRNPC, FN1, PABPC1, BRCA1, DAZ2, HSP90AA1, RCAN3, RBM45, RBMS1, CELF1, STAT3, NUDT21, SRSF6, YWHAZ, NONO, HSP90AB1, RBMY1F, PTBP2, YWHAE, YWHAQ, RBM18, PABPC4L, SFN,
GRSF1, SRSF9, SCAF8, ATM, RBM19, TRA2A, CUL1, GSK3B, HNRNPM, RBM20, DAZ3, RBM27, RALY, YWHAB, CTNNB1, GRB2, CDK2, RBMY1A1, RBM34, VARS1, CELF5, YWHAH, HNRNPH1, RBM48, HNRNPR,
HNRNPA0, HNRNPA3, PABPC1L2A, DAZ4, NIFK, HNRNPA2B1, ELAVL1, RBM25, RBM28, RBMY1E, TRIM28, SF3B1, CPEB4, SRSF1, PTBP3, EWSR1, RBM4, RBM11, APP, CSNK2A1, HNRNPA1
